Pathway: starch and sucrose metabolic pathway
Species: Homo sapiens
Database: Rat Genome Database Pathway Ontology annotations
Description: Those metabolic reactions involved in the synthesis, utilization and/or degradation of starch and sucrose, as depicted in the KEGG diagram. Starch is a polysaccharide produced by all green plants and is an important carbohydrate in the human diet. Sucrose, or the table sugar is a disaccharide of glucose and fructose that is produced by plants and cyanobacteria.
Identifier: PW:0000151
Parent terms: is a carbohydrate metabolic pathway
Evidence codes: EXP inferred from experiment; IEA electronic annotation

Genes annotated directly: EXP from SMPDB; IEA from KEGG (16):
- GPI (glucose-6-phosphate isomerase)
- PYGL (glycogen phosphorylase L)
- PGM2L1 (phosphoglucomutase 2 like 1)
- GYS2 (glycogen synthase 2)
- GBE1 (1,4-alpha-glucan branching enzyme 1)
- UGP2 (UDP-glucose pyrophosphorylase 2)
- HK2 (hexokinase 2)
- SI (sucrase-isomaltase)
- GUSB (glucuronidase beta)
- UGT2B11 (UDP glucuronosyltransferase family 2 member B11)
- MGAM (maltase-glucoamylase)
- AMY1A (amylase alpha 1A)
- GCK (glucokinase)
- PGM1 (phosphoglucomutase 1)
- UGDH (UDP-glucose 6-dehydrogenase)
- AGL (amylo-alpha-1,6-glucosidase and 4-alpha-glucanotransferase)

Genes annotated directly: IEA from KEGG (39):
- UGT2B17 (UDP glucuronosyltransferase family 2 member B17)
- GBA3 (glucosylceramidase beta 3 (gene/pseudogene))
- GYS1 (glycogen synthase 1)
- HK1 (hexokinase 1)
- UGT2B10 (UDP glucuronosyltransferase family 2 member B10)
- GAA (alpha glucosidase)
- G6PC1 (glucose-6-phosphatase catalytic subunit 1)
- ENPP1 (ectonucleotide pyrophosphatase/phosphodiesterase 1)
- UGT2A3 (UDP glucuronosyltransferase family 2 member A3)
- UGT2B4 (UDP glucuronosyltransferase family 2 member B4)
- AMY1C (amylase alpha 1C)
- UGT1A3 (UDP glucuronosyltransferase family 1 member A3)
- UGT2B15 (UDP glucuronosyltransferase family 2 member B15)
- HKDC1 (hexokinase domain containing 1)
- UGT1A9 (UDP glucuronosyltransferase family 1 member A9)
- TREH (trehalase)
- UGT2A1 (UDP glucuronosyltransferase family 2 member A1 complex locus)
- GANC (glucosidase alpha, neutral C)
- UGT2A2 (UDP glucuronosyltransferase family 2 member A2)
- PGM2 (phosphoglucomutase 2)
- UGT2B7 (UDP glucuronosyltransferase family 2 member B7)
- UGT1A7 (UDP glucuronosyltransferase family 1 member A7)
- G6PC2 (glucose-6-phosphatase catalytic subunit 2)
- UGT1A6 (UDP glucuronosyltransferase family 1 member A6)
- ENPP3 (ectonucleotide pyrophosphatase/phosphodiesterase 3)
- AMY2B (amylase alpha 2B)
- UGT1A1 (UDP glucuronosyltransferase family 1 member A1)
- HK3 (hexokinase 3)
- AMY1B (amylase alpha 1B)
- AMY2A (amylase alpha 2A)
- KL (klotho)
- UGT2B28 (UDP glucuronosyltransferase family 2 member B28)
- UGT1A4 (UDP glucuronosyltransferase family 1 member A4)
- UGT1A8 (UDP glucuronosyltransferase family 1 member A8)
- UGT1A10 (UDP glucuronosyltransferase family 1 member A10)
- PYGM (glycogen phosphorylase, muscle associated)
- UXS1 (UDP-glucuronate decarboxylase 1)
- UGT1A5 (UDP glucuronosyltransferase family 1 member A5)
- PYGB (glycogen phosphorylase B)
